# D nucleus

Organism: Caenorhabditis elegans
Source: WormBase anatomy annotations

nucleus of pedigree D

Genes expressed here (1):
- ref-1 (Regulator of fusion ref-1): WBPaper00040986

Identifier: WBbt:0001909
Parent terms: is a nucleus; is a Nucleus; part of D
